Phenotype: increased antisense RNA transcription
Species: Schizosaccharomyces pombe
Database: PomBase single-locus phenotype annotations
Description: A cellular process phenotype observed in the vegetative growth phase of the life cycle in which antisense RNA transcription occurs to a greater extent than normal. All genes, or a specific subset of genes, may be affected.
Identifier: FYPO:0002913
Synonyms: increased antisense RNA transcription during vegetative growth; increased antisense transcription; increased antisense transcription during vegetative growth
Parent terms: is a increased transcription during vegetative growth

Genes whose perturbation gives this phenotype (12):
- cdk9 (P-TEFb-associated cyclin-dependent protein kinase Cdk9): cdk9-T120G (amino_acid_mutation, Not assayed or wild type, transcript expression level) PMID:32496538; cdk9-T120G (amino_acid_mutation, Not assayed or wild type, quantitative PCR) PMID:32496538
- cph1 (Clr6 histone deacetylase-associated PHD protein-1 Cph1): cph1delta (deletion, quantitative PCR) PMID:32496538
- dbl2 (DNA recombination protein Dbl2): dbl2delta (deletion, transcript expression level) PMID:33511417
- hrp1 (CENP-A chaperone, CHD family Hrp1): hrp1delta (deletion, transcript expression level) PMID:25122751
- hrp3 (CHD family chromatin remodeller Hrp3): hrp3delta (deletion, quantitative PCR) PMID:32496538; hrp3delta (deletion, transcript expression level) PMID:25122751
- htb1 (histone H2B Htb1): htb1-K119R (amino_acid_mutation, Not assayed or wild type, transcript expression level) PMID:32496538; htb1-K119R (amino_acid_mutation, Not assayed or wild type, transcript expression level) PMID:31837996
- mus81 (Holliday junction resolvase subunit Mus81): mus81delta (deletion, transcript expression level) PMID:33511417
- pob3 (histone H2A-H2B chaperone, FACT complex subunit Pob3): pob3delta (deletion, transcript expression level) PMID:31837996
- rad51 (RecA family recombinase RAD51): rad51delta (deletion, transcript expression level) PMID:33511417
- set2 (histone lysine H3-K36 methyltransferase Set2): set2delta (deletion, quantitative PCR) PMID:32496538
- spt5 (DSIF transcription elongation factor complex subunit Spt5): spt5-degron (fusion_or_chimera, Knockdown, transcript expression level) PMID:28366642
- spt6 (transcription elongation factor Spt6): spt6-1 (partial_amino_acid_deletion, Not assayed or wild type, transcript expression level) PMID:24100010
